Organism: Mus musculus
Source: miEAA, miRTarBase mature

microRNAs (10):
- mmu-let-7b-5p
- mmu-miR-15a-5p
- mmu-miR-190a-5p
- mmu-miR-24-3p
- mmu-miR-26a-5p
- mmu-miR-324-3p
- mmu-miR-343
- mmu-miR-3473c
- mmu-miR-541-5p
- mmu-miR-7b-5p

microRNA set: Slc4a8
